GO term: melanosome membrane
Species: Xenopus laevis
Database: Gene Ontology annotations
Description: The lipid bilayer surrounding a melanosome.
Identifier: GO:0033162
Parent terms: is a pigment granule membrane; part of melanosome; part of chitosome
Aspect: cellular component
Evidence codes: IEA electronic annotation

Genes annotated directly: located in, IEA (11):
- tyrp1.L (tyrosinase-related protein 1 L homeolog)
- canx.L (calnexin L homeolog)
- dct.L (dopachrome tautomerase L homeolog)
- dtnbp1.S (dystrobrevin binding protein 1 S homeolog)
- abcb6.L (ATP binding cassette subfamily B member 6 (LAN blood group) L homeolog)
- tyr.S (tyrosinase S homeolog)
- dtnbp1.L (dystrobrevin binding protein 1 L homeolog)
- gpr143.S (G protein-coupled receptor 143 S homeolog)
- tyrp1.S (tyrosinase-related protein 1 S homeolog)
- gpr143.L (G protein-coupled receptor 143 L homeolog)
- canx.S (calnexin S homeolog)
